# mitogen-activated protein kinase binding

Organism: Dictyostelium discoideum
Source: Gene Ontology annotations
Aspect: molecular function
Evidence codes: IPI physical interaction

Binding to a mitogen-activated protein kinase.

Genes annotated directly (3):
- gpaD (G-protein subunit alpha 4): enables, IPI with erkB PMID:19765570
- abpC (actin binding protein): enables, IPI with erkB PMID:16735078
- rasD (Ras GTPase): enables, IPI with erkB PMID:16735078

Identifier: GO:0051019
Synonyms: MAP kinase binding; MAPK binding
Parent terms: is a protein kinase binding
